# chrX 74287104 74287357

Organism: Homo sapiens
Source: miEAA, miRBase Cluster precursor

microRNAs (2):
hsa-mir-545, hsa-mir-374a
